GO term: cellular response to trichostatin A
Species: Sus scrofa
Database: Gene Ontology annotations
Description: Any process that results in a change in state or activity of a cell (in terms of movement, secretion, enzyme production, gene expression, etc.) as a result of a trichostatin A stimulus.
Identifier: GO:0035984
Parent terms: is a response to trichostatin A; is a cellular response to antibiotic; is a cellular response to nitrogen compound; is a cellular response to oxygen-containing compound
Aspect: biological process
Evidence codes: ISS sequence or structural similarity

Genes annotated directly (1):
- MEF2C (myocyte enhancer factor 2C): involved in, ISS
